Organism: Schizosaccharomyces pombe
Source: PomBase single-locus phenotype annotations

Genes whose perturbation gives this phenotype (1):
- nup44 (FG-nucleoporin Nup44): nup44delta (deletion, microscopy) PMID:15116432

Phenotype: inviable after spore germination, multiple cell divisions, elongated multinucleate cell with abnormal septum morphology
A phenotype in which a spore germinates to produce an inviable cell that is elongated, has more than one nucleus, has one or more septa with abnormal size, shape, or structure, and that undergoes two or more rounds of cell division, and then dies.
Identifier: FYPO:0004119
Synonyms: inviable following spore germination, multiple cell divisions, elongated multinucleate cell with abnormal septum morphology; inviable germinated spore, multiple cell divisions, elongated multinucleate cell with abnormal septum formation; lethal after spore germination, multiple cell divisions, elongated multinucleate cell with abnormal septum morphology
Parent terms: is a inviable after spore germination, multiple cell divisions, elongated cell
